Organism: Rattus norvegicus
Source: miEAA, miRWalk GO mature

microRNAs (5):
rno-miR-15a-5p, rno-miR-16-5p, rno-miR-290, rno-miR-292-5p, rno-miR-322-5p

microRNA set: GO0033327 leydig cell differentiation
